Organism: Mus musculus
Source: Mouse Genome Informatics, Mammalian Phenotype annotations of single-gene genotypes

Genes whose perturbation gives this phenotype (3):
- Csgalnact1 (chondroitin sulfate N-acetylgalactosaminyltransferase 1): Csgalnact1<tm1.1Migar>/Csgalnact1<tm1.1Migar> PMID:30459452
- Fermt1 (fermitin family member 1): Fermt1<tm1Ref>/Fermt1<tm1Ref> PMID:19057668
- Kl (klotho): Kl<ecalc1>/Kl<ecalc1> PMID:25860694

Further genes annotated to more specific terms (3):
- Zmpste24 (zinc metallopeptidase, STE24)
- Twist2 (twist basic helix-loop-helix transcription factor 2)
- Asl (argininosuccinate lyase)

Phenotype: skin atrophy
acquired diminution of skin tissue associated with wasting as from death and reabsorption of cells, diminished cellular proliferation, decreased cellular volume, pressure, ischemia, malnutrition, reduced function or malfunction, or hormonal changes
Identifier: MP:0030584
Synonyms: atrophic skin
Parent terms: is a abnormal skin morphology
Child terms with annotated genes: epidermal atrophy (3)
